# increased protein phosphorylation during nitrogen starvation

Organism: Schizosaccharomyces pombe
Source: PomBase single-locus phenotype annotations

A cellular process phenotype in which the phosphorylation of one or more specific proteins occurs to a greater extent than normal when the cell is subject to nitrogen starvation.

Genes whose perturbation gives this phenotype (20):
- gad8 (serine/threonine protein kinase (AGC family) Gad8): gad8-T387A (amino_acid_mutation, Not assayed or wild type, Western blot assay) PMID:24247430
- gtr1 (Gtr1/RagA G protein Gtr1): gtr1delta (deletion, Western blot assay) PMID:26689777; gtr1delta (deletion, Western blot assay) PMID:27227887
- gtr2 (RagC/D GTPase Gtr2): gtr2delta (deletion, Western blot assay) PMID:26689777; gtr2delta (deletion, Western blot assay) PMID:27227887
- isp7 (2-oxoglutarate-Fe(2+) oxygenase superfamily protein): isp7+ (wild_type, Overexpression, Western blot assay) PMID:24344203
- lam2 (guanyl-nucleotide exchange factor Lam2): lam2delta (deletion, Western blot assay) PMID:26689777; lam2delta (deletion, Western blot assay) PMID:27227887
- leu1 (3-isopropylmalate dehydrogenase): leu1-32 (amino_acid_mutation, Not assayed or wild type, Western blot assay) PMID:20144990
- npr2 (Npr2/3 complex subunit Npr2): npr2delta (deletion, Western blot assay) PMID:27227887; npr2delta (deletion, Western blot assay) PMID:23934889; npr2::ura4+ (disruption, Null, Western blot assay) PMID:26689777
- npr3 (Npr2/3 complex subunit Npr3): npr3delta (deletion, Western blot assay) PMID:26689777; npr3delta (deletion, Western blot assay) PMID:27227887
- pab1 (serine/threonine protein phosphatase PP2A regulatory subunit B-55 Pab1): pab1delta (deletion, Western blot assay) PMID:29079657
- par1 (serine/threonine protein phosphatase PP2A regulatory subunit B-56 Par1): par1delta (deletion, Western blot assay) PMID:32361273
- ppa1 (serine/threonine protein phosphatase PP2A catalytic subunit Ppa1): ppa1delta (deletion, gel electrophoresis) PMID:26152587
- ppa2 (serine/threonine protein phosphatase PP2A catalytic subunit Ppa2): ppa2delta (deletion, gel electrophoresis) PMID:26152587
- ppe1 (serine/threonine protein phosphatase PP6 catalytic subunit Ppe1): ppe1delta (deletion, gel electrophoresis) PMID:26152587
- psk1 (serine/threonine protein kinase S6K family Psk1): psk1-T415E (amino_acid_mutation, Not assayed or wild type, Western blot assay) PMID:22976295
- rhb1 (Rheb GTPase Rhb1): rhb1-K120R (amino_acid_mutation, Overexpression, Western blot assay) PMID:20144990; rhb1-K120R (amino_acid_mutation, Overexpression, Western blot assay) PMID:25814783; rhb1-V17A (amino_acid_mutation, Not assayed or wild type, Western blot assay) PMID:20144990; 3 more
- sla1 (La-motif domain-containing protein): sla1+ (wild_type, Overexpression, Western blot assay) PMID:29330317
- tor1 (TORC2 serine/threonine protein kinase Tor1): tor1-T1972A (amino_acid_mutation, Not assayed or wild type, Western blot assay) PMID:29079657; tor1delta (deletion, gel electrophoresis) PMID:26152587
- tor2 (TORC1 serine/threonine protein kinase Tor2): tor2-E2221K (amino_acid_mutation, Not assayed or wild type, Western blot assay) PMID:20144990; tor2-E2221K (amino_acid_mutation, Not assayed or wild type, Western blot assay) PMID:25814783; tor2-L1310P (amino_acid_mutation, Not assayed or wild type, Western blot assay) PMID:20144990; 2 more
- tsc2 (Rheb GAP, tuberin Tsc2): tsc2delta (deletion, Western blot assay) PMID:20144990; tsc2delta (deletion, Western blot assay) PMID:22976295; tsc2delta (deletion, Western blot assay) PMID:25814783
- zfs1 (zinc finger protein): zfs1-6E (amino_acid_mutation, Not assayed or wild type, Western blot assay) PMID:29084823

Identifier: FYPO:0002681
Synonyms: increased protein phosphorylation during cellular response to nitrogen starvation; increased protein phosphorylation during nitrogen depletion; increased protein phosphorylation during nitrogen deprivation
Parent terms: is a increased protein phosphorylation; is a abnormal protein phosphorylation during nitrogen starvation
